GO term: N(1)-acetylpolyamine oxidase activity
Species: Saccharomyces cerevisiae S288C
Database: Gene Ontology annotations
Description: Catalysis of the reaction: N(1)-acetylspermine + O2 + H2O = 3-acetamidopropanal + spermidine + H2O2. Also converts N(1)-acetylspermidine to putrescine, and N(1),N(12)-diacetylspermine to N(1)-acetylspermidine.
Identifier: GO:0052903
Parent terms: is a polyamine oxidase activity
Aspect: molecular function
Evidence codes: IEA electronic annotation; RCA reviewed computational analysis

Genes annotated directly (1):
- FMS1 (polyamine oxidase): enables, IEA; RCA (part of coenzyme A biosynthetic process; occurs in cytosol; has input water; has input dioxygen; has input spermine(4+)); RCA (part of beta-alanine biosynthetic process; occurs in cytosol; has input water; has input dioxygen; has input spermine(4+))
